Organism: Homo sapiens
Source: Gene Ontology annotations
Aspect: biological process
Evidence codes: IBA biological aspect of ancestor; IDA direct assay; IEA electronic annotation; ISS sequence or structural similarity

Genes annotated directly (4):
- AZIN1 (antizyme inhibitor 1): involved in, IBA
- AZIN2 (antizyme inhibitor 2): involved in, IBA
- ODC1 (ornithine decarboxylase 1): involved in, ISS; IBA; IEA
- PAOX (polyamine oxidase): involved in, IDA PMID:16354669

GO term: putrescine biosynthetic process
The chemical reactions and pathways resulting in the formation of putrescine, 1,4-diaminobutane; putrescine can be synthesized from arginine or ornithine and is the metabolic precursor of spermidine and spermine.
Identifier: GO:0009446
Synonyms: putrescine anabolism; putrescine biosynthesis; putrescine formation; putrescine synthesis
Parent terms: is a polyamine biosynthetic process; is a putrescine metabolic process
